# KEGG_ADIPOCYTOKINE_SIGNALING_PATHWAY

Organism: Homo sapiens
Source: MSigDB 2026.2.Hs, KEGG legacy pathways

Adipocytokine signaling pathway. Increased adipocyte volume and number are positively correlated with leptin production, and negatively correlated with production of adiponectin. Leptin is an important regulator of energy intake and metabolic rate primarily by acting at hypothalamic nuclei. Leptin exerts its anorectic effects by modulating the levels of neuropeptides such as NPY, AGRP, and alpha-MSH. This leptin action is through the JAK kinase, STAT3 phosphorylation, and nuclear transcriptional effect. Adiponectin lowers plasma glucose and FFAs. These effects are partly accounted for by adiponectin-induced AMPK activation, which in turn stimulates skeletal muscle fatty acid oxidation and glucose uptake. Furthermore, activation of AMPK by adiponectin suppresses endogenous glucose production, concomitantly with inhibition of PEPCK and G6Pase expression. The proinflammatory cytokine TNFalpha has been implicated as a link between obesity and insulin resistance. TNFalpha interferes with early steps of insulin signaling. Several data have shown that TNFalpha inhibits IRS1 tyrosine phosphorylation by promoting its serine phosphorylation. Among the serine/threonine kinases activated by TNFalpha, JNK, mTOR and IKK have been shown to be involved in this phosphorylation.

Members (67):
ACSL5, STK11, TRADD, PCK2, MTOR, AKT3, PPARGC1A, AGRP, CPT1A, MAPK8, RXRA, CD36, PRKAG2, IKBKB, RXRG, ADIPOR2, TNF, CAMKK2, PTPN11, CPT1B, NPY, IKBKG, JAK2, PRKAB1, STAT3,
PRKAG3, SLC2A1, NFKBIB, NFKBIE, ACSL3, PRKAG1, IRS4, AKT2, MAPK10, NFKBIA, LEPR, TNFRSF1A, RXRB, TRAF2, ADIPOR1, SLC2A4, ADIPOQ, PCK1, LEP, IRS1, PPARA, ACSL6, NFKB1, TNFRSF1B, G6PC2,
PRKCQ, IRS2, CHUK, CPT1C, AKT1, RELA, ACACB, PRKAA2, PRKAA1, ACSL4, G6PC1, MAPK9, POMC, ACSL1, SOCS3, CAMKK1, PRKAB2

Exact source: hsa04920
